Organism: Homo sapiens
Source: Enrichr library Rare Diseases GeneRIF ARCHS4 Predictions
Set type: genes associated with a disease
Resource: https://www.ncbi.nlm.nih.gov/gene/about-generif

Genes (200):
ABCA7, ABTB1, ACSL1, ADAM8, ADCY7, ADGRE2, ADGRE5, AKNA, ALOX5, ANXA11, AOAH, AP5B1, APBB1IP, APOBR, AQP9, ARAP1, ARHGAP27, ARHGAP30, ARHGAP4, ARHGAP45, ARHGEF1, ARHGEF2, ARRB2, BCL3, C5AR1,
CCR1, CD4, CDC42SE1, CEBPB, CFP, CHST11, CHST15, CORO1A, CSF2RB, CSK, CTDSP1, CTSS, CYBA, CYTH1, CYTH4, DNM2, DOCK2, DOCK8, DOK3, EFHD2, EHBP1L1, EHD1, ELF4, ELL, EMILIN2,
EML3, EVI2B, FBRS, FCGR2C, FCGRT, FERMT3, FGR, FMNL1, FPR1, FURIN, GAK, GBP2, GMIP, GNAI2, GPSM3, GRK2, GRK6, GRN, HCK, HCLS1, HELZ2, HLA-A, HLA-B, HLA-C, HLA-E,
IFNGR2, IGF2R, IL10RA, IL17RA, IL4R, IL6R, IRF1, ISY1-RAB43, ITGAM, ITGAX, KHNYN, KLF13, LAPTM5, LCP1, LCP2, LGALS9, LILRA6, LILRB2, LILRB3, LITAF, LRCH4, LRP10, LRRC25, LSP1, LYN,
MAN2B1, MAP3K3, MAPKAPK2, MCL1, MGAT1, MPEG1, MX2, MYD88, MYO1F, MYO1G, MYO9B, NADK, NBEAL2, NCF1, NCF1B, NCF1C, NCF2, NCF4, NCKAP1L, NFAM1, NFKB2, NINJ1, NLRC5, NOD2, OGFR,
OSCAR, P2RY13, PARP10, PARP12, PBX2, PIK3AP1, PIK3CD, PIK3R5, PILRA, PLCB2, PLEKHO2, PPM1M, PPP1R18, PRKCD, PTAFR, PTK2B, PTPN6, RAB35, RAPGEF1, RASSF5, RELB, RELT, RHOG, RIN3, RNF19B,
RPS6KA1, RXRA, SBNO2, SECTM1, SH3BP1, SHKBP1, SIGLEC9, SIPA1, SIRPA, SLC15A3, SMAP2, SPI1, STAT5B, STAT6, STK40, STX11, STXBP2, SUN2, SYK, TAP1, TBC1D2B, TBXAS1, TCIRG1, TEP1, TGFB1,
THEMIS2, TLN1, TLR2, TLR4, TLR8, TMEM127, TNFAIP2, TNFRSF14, TNFRSF1A, TNFRSF1B, TNIP1, TRAPPC10, TRAPPC14, TRIM25, TYK2, TYMP, UNC13D, UNC93B1, VASP, VSIR, WAS, WIPF1, XPO6, ZDHHC18, ZNF710

Set: Acute myeloid leukemia childhood
